Aneurysmal Disease
Homo sapiens, Harmonizome dataset DisGeNET Gene-Disease Associations

Link: https://www.disgenet.org/browser/0/1/0/C4020848
Set type: disease
Association: gene-disease associations curated from genetic association studies
Measurement: genetic association by data aggregation from genome-wide association and other genetic association studies

Genes (14):
BGN, PRDX1, MMP2, SERPINE1, MMP3, AGT, CDKN2B, MMP9, NOS3, SMAD3, SERPINA1, IL6, SMAD2, ARG1
